GO term: long-chain fatty acid metabolic process
Species: Canis lupus familiaris
Database: Gene Ontology annotations
Description: The chemical reactions and pathways involving a long-chain fatty acid. A long-chain fatty acid has an aliphatic tail containing 13 to 22 carbons.
Identifier: GO:0001676
Synonyms: long-chain fatty acid metabolism
Parent terms: is a fatty acid metabolic process
Child terms with annotated genes: arachidonate metabolic process (34); leukotriene B4 metabolic process (1); long-chain fatty acid catabolic process (3); long-chain fatty acid biosynthetic process (9); linoleic acid metabolic process (3); leukotriene A4 metabolic process (1); lipoxin A4 metabolic process (1)
Aspect: biological process
Evidence codes: IBA biological aspect of ancestor; IEA electronic annotation

Genes annotated directly: involved in, IBA; IEA (7):
- ACSL6 (acyl-CoA synthetase long chain family member 6)
- SLC27A6 (solute carrier family 27 member 6)
- LOC119869267 (long-chain-fatty-acid--CoA ligase 3-like)
- ACSL4 (acyl-CoA synthetase long chain family member 4)
- SLC27A3 (solute carrier family 27 member 3)
- ACSL3 (acyl-CoA synthetase long chain family member 3)
- SLC27A5 (solute carrier family 27 member 5)

Genes annotated directly: involved in, IEA (11):
ACSBG1, ACSBG3, ACSL1, ACSL5, CPT1A, CYP1A1, CYP2E1, PNPLA3, SLC27A1, SLC27A2, SLC27A4

Further genes annotated to more specific terms (41):
PTGS2, ASAH2, CYP2D15, CYP2B6, ALOX15, ALOX12B, ACSBG2, CYP2D6, LOC100688697, CYP2A13, PTGES, ACADL, ADTRP, PTGR1, CYP2C18, ABCD1, ALOX5, ALOX15B, CYP2A7, PNPLA8, ACOT7, CYP2F1, DAGLB, PTGES2, LOC484492,
DAGLA, LOC119871841, EPHX1, LTC4S, PTGDS, CYP2J2, PLA2G2F, GPX4, CYP2S1, GPX1, ALOX12, PTGS1, LOC476453, CYP2C41, CYP1A2, ALOXE3
